# RNA polymerase I general transcription initiation factor activity

Organism: Dictyostelium discoideum
Source: Gene Ontology annotations
Aspect: molecular function
Evidence codes: IBA biological aspect of ancestor; IEA electronic annotation

A general transcription initiation factor activity that contributes to transcription start site selection and transcription initiation of genes transcribed by RNA polymerase I. Factors required for RNA polymerase I transcription initiation include upstream activation factor (UAF), core factor (CF), TATA binding protein (TBP) and RRN3. In all species characterized, RNA polymerase I transcribes a large polycistronic transcript that is processed into several mature rRNAs (3 or 4 depending on the species), including the large subunit rRNA (28S in humans), the small subunit rRNA (18S in humans), as well as one or two additional smaller rRNAs (the 5.8S rRNA in humans). In most species, this large rRNA transcript is the sole product of RNA polymerase I. However there are rare exceptions, such as Trypanosoma brucei, where RNA polymerase I also transcribes certain mRNAs.

Genes annotated directly (1):
- DDB_G0289587 (hypothetical protein): contributes to, IBA | enables, IEA

Identifier: GO:0001181
Synonyms: general RNA polymerase I transcription factor activity; RNA polymerase I transcription general initiation factor activity
Parent terms: is a general transcription initiation factor activity
